Organism: Homo sapiens
Source: Enrichr library Rummagene transcription factors
Set type: gene sets mined from supplementary tables of open-access papers
Resource: https://rummagene.com/

Genes (39):
- NOMO1 (NODAL modulator 1)
- TBL3 (transducin beta like 3)
- RPS27A (ribosomal protein S27a)
- GSPT1 (G1 to S phase transition 1)
- NOMO2 (NODAL modulator 2)
- SLC25A24 (solute carrier family 25 member 24)
- HK2 (hexokinase 2)
- GSTO1 (glutathione S-transferase omega 1)
- SMARCC1 (SWI/SNF related BAF chromatin remodeling complex subunit C1)
- HBD (hemoglobin subunit delta)
- LONP1 (lon peptidase 1, mitochondrial)
- RHOA (ras homolog family member A)
- KRT20 (keratin 20)
- NUP160 (nucleoporin 160)
- TOR1AIP1 (torsin 1A interacting protein 1)
- CPT1A (carnitine palmitoyltransferase 1A)
- TIMM44 (translocase of inner mitochondrial membrane 44)
- RAC2 (Rac family small GTPase 2)
- PFKL (phosphofructokinase, liver type)
- EIF2AK2 (eukaryotic translation initiation factor 2 alpha kinase 2)
- NOMO3 (NODAL modulator 3)
- UTP18 (UTP18 small subunit processome component)
- PPP2CA (protein phosphatase 2 catalytic subunit alpha)
- HEATR1 (HEAT repeat containing 1)
- RAB11A (RAB11A, member RAS oncogene family)
- DHCR7 (7-dehydrocholesterol reductase)
- HBB (hemoglobin subunit beta)
- KRT5 (keratin 5)
- TUBA4A (tubulin alpha 4a)
- COX6B1 (cytochrome c oxidase subunit 6B1)
- RAB5A (RAB5A, member RAS oncogene family)
- KRT9 (keratin 9)
- SNRPG (small nuclear ribonucleoprotein polypeptide G)
- KRT14 (keratin 14)
- AK2 (adenylate kinase 2)
- SNRPGP15 (small nuclear ribonucleoprotein polypeptide G pseudogene 15)
- COXFA4 (cytochrome c oxidase associated subunit FA4)
- NUP54 (nucleoporin 54)
- APEX1 (apurinic/apyrimidinic endodeoxyribonuclease 1)

Set: PMC4653014-oncotarget-06-20404-s004.xls-only Detected In AFAP1-AS1 KD-Unnamed 1 AR
Study: PMC4653014
